Set: MEF2D
Species: Homo sapiens
Database: Harmonizome dataset Pathway Commons Protein-Protein Interactions
Description: myocyte enhancer factor 2D. This gene is a member of the myocyte-specific enhancer factor 2 (MEF2) family of transcription factors. Members of this family are involved in control of muscle and neuronal cell differentiation and development, and are regulated by class II histone deacetylases. Fusions of the encoded protein with Deleted in Azoospermia-Associated Protein 1 (DAZAP1) due to a translocation have been found in an acute lymphoblastic leukemia cell line, suggesting a role in leukemogenesis. The encoded protein may also be involved in Parkinson disease and myotonic dystrophy. Alternative splicing results in multiple transcript variants. [provided by RefSeq, Oct 2012] (NCBI Entrez Gene Database, 4209)
Link: http://www.ncbi.nlm.nih.gov/gene/4209
Set type: interacting protein
Association: protein-protein associations from low-throughput or high-throughput protein-protein interaction data
Measurement: association by data aggregation

Genes (36):
- ASCL1 (achaete-scute family bHLH transcription factor 1)
- MAPK7 (mitogen-activated protein kinase 7)
- PRMT5 (protein arginine methyltransferase 5)
- PRKACA (protein kinase cAMP-activated catalytic subunit alpha)
- CABIN1 (calcineurin binding protein 1)
- SNCA (synuclein alpha)
- CDK6 (cyclin dependent kinase 6)
- HDAC4 (histone deacetylase 4)
- SUMO2 (small ubiquitin like modifier 2)
- ASH2L (ASH2 like, histone lysine methyltransferase complex subunit)
- HDAC5 (histone deacetylase 5)
- CARM1 (coactivator associated arginine methyltransferase 1)
- EP300 (EP300 lysine acetyltransferase)
- KAT2B (lysine acetyltransferase 2B)
- SP1 (Sp1 transcription factor)
- COPS5 (COP9 signalosome subunit 5)
- HIRA (histone cell cycle regulator)
- CDK5 (cyclin dependent kinase 5)
- MEN1 (menin 1)
- CASP7 (caspase 7)
- NFATC2 (nuclear factor of activated T cells 2)
- HTT (huntingtin)
- MEF2C (myocyte enhancer factor 2C)
- APP (amyloid beta precursor protein)
- SUMO1 (small ubiquitin like modifier 1)
- YWHAQ (tyrosine 3-monooxygenase/tryptophan 5-monooxygenase activation protein theta)
- RBBP5 (RB binding protein 5, histone lysine methyltransferase complex subunit)
- HDAC1 (histone deacetylase 1)
- HDAC3 (histone deacetylase 3)
- MAPK11 (mitogen-activated protein kinase 11)
- UBC (ubiquitin C)
- KMT2D (lysine methyltransferase 2D)
- PKM (pyruvate kinase M1/2)
- SENP3 (SUMO specific peptidase 3)
- MEF2A (myocyte enhancer factor 2A)
- MAPK14 (mitogen-activated protein kinase 14)
